Transcription factor: ZNF597 (zinc finger protein 597)
Species: Homo sapiens
Database: ChEA3 tissue library, hematopoietic
Content: genes co-expressed with the factor in samples of this tissue

Co-expressed genes (300):
OR5F2P, RNF186, WDR48, OR5K1, ZNF18, AGGF1P3, COX10, CCDC54, RP1-315G1.1, RP11-382J24.2, RP1-288M22.1, HSPH1, MARCHF6, NOAZFP, RPS24P1, FAM209A, RP1-13D10.5, RSPO4, CTC-490E21.12, RP11-804F13.2, ERICH3, KIR3DL3, SRSF8, NKIRAS2, OR7E121P,
ZNHIT1P1, AC016727.3, DCAF1, AGGF1P10, MRPL42, MTCYBP31, IGLV3-26, USP48, MAPK7, OLIG2, WDR59, WWP1P1, AC004381.6, RP11-463D19.2, RP11-227H15.7, CSGALNACT1, MORF4L2P1, RP11-468N14.11, AC110602.1, CFL1P3, RP11-345J4.3, ZFPL1, LATS1, RP11-8J23.1, RP11-548H18.2,
DENND6A, ATP8B2, ATP6V0D1, CFAP47, ARID5A, RP11-147I3.1, NAIP, GABRA1, RPS2P24, RAMACL, CTD-2262B20.1, GNAS, NUDT5, HACD1, PDILT, MATN1, RP11-275I14.2, HECTD1, STAG2, WDR33, RP11-81H14.3, KCNN2, AC016582.2, TBP, MED21,
CALHM6, NEDD1, GCFC2, LRRC37A9P, SGPP2, RP11-366I13.3, RAP1BP3, STAG3L3, INSC, DIPK2B, CRB3, HMGB1P27, TMEM263, ATP6V1E1P1, LLPH, ANAPC7, KLHL30, VCPIP1, TRIP12, ECHS1, ANKRD44, OR5L1, GPM6B, ATP5PBP1, CLUL1,
HYAL1, IFNE, ZMYM2, RP11-115D7.3, MORF4L2, STAG3L1, AC005229.5, SRRD, RSPH10B, HAUS2, RP11-56H16.1, SLC13A1, UBXN4, CAMK2D, RFX7, ETFDH, RSPH10B2, FANCF, THEMIS2, CRYGS, URGCP, FAM133B, SNAPC4, KCMF1, ATP6V1E1,
BTF3P11, STAG3L2, C11orf24, RP11-532L16.1, SLC2A8, XX-CR54.1, NPHS1, RP11-317G22.2, RP11-446E9.1, HHEX, UNC50, AC092106.1, RP11-362F19.2, TSPYL1, GPR22, RP11-611O2.3, ABCA10, HNRNPA1P34, RP11-603K19.1, RPS7P14, AC005176.2, KATNAL1, HCN1, PABPC1P3, SLC37A1,
RPS24P6, PKMP2, PSMC6, PAPOLA, JKAMP, IRF4, NRIP1, PSMD14, EDEM1, EMC9, ACOXL, NGRN, PLCXD3, NEURL1, STRBP, VPS53, IFNGR2, CPEB3, HIPK3, ANKAR, SAMD8, IMMT, CFAP20DC, SPOPL, RPL6P2,
RIPPLY3, RP1-281H8.3, RP11-486A14.1, CFAP92, TMC7, RNF149, DYNLT3, ASB14, STRN, JMJD1C, SRPK3, UXS1, RP5-1198O20.5, RP11-157L3.11, TBX1, RUFY1, ARL4AP1, RP11-10D7.5, NOXRED1, BHMT2, ZNF526, RP11-114G11.3, DTX1, ATP9A, CTC-280C13.1,
RP11-631M6.2, RPL3P5, LDLRAD1, BCL10, TRIM59, ALB, SLC12A6, LETM1, SV2C, FBXW7, PAX4, WDR47, CHCHD5, FNBP1P1, SEPTIN7P7, HLA-DRB2, NKAP, RP11-574K11.27, HIGD1AP9, TNFSF9, RPS3AP40, LRTM2, SLC30A8, TMEM184A, UBE4A,
AC013470.8, RP11-445P17.5, CASZ1, TJAP1, ELK4, AEBP2, WBP4, IL15RA, CYRIB, FMC1, BTF3P7, AC013404.1, LIPE, SMARCC2, ASB11, USP30, NSG1, ELAVL1, NDE1P2, RWDD1, VPREB3, RPL12P37, CFAP221, BTF3P13, RPS7P11,
ARL5A, NLRP8, FXYD3, EXD2, TBC1D17, FGFR2, ACVR1C, ZSCAN31, MINDY4, IGFL4, EPM2A, WASHC2EP, TPT1P4, MFN1, ACKR2, CAPN7, MPPED2, BTF3P4, ARGLU1, INO80, TXNDC16, CLK1, RP11-244E17.1, HTR1D, WWP1,
MIER1, EXOSC3, AKR1D1, THOC1, RPS11P6, OR13F1, ZNF724, PRIM2, RP11-367H5.8, RNMT, GTF2IP9, AC079325.5, RAP2A, AC097711.1, UNK, L3MBTL4, RPL32P31, CNN3, VSIG1, CNDP1, ATP6V1G1P3, AC017079.4, TFIP11, SEPTIN7P8, WHAMMP2
